glycerophosphocholine cholinephosphodiesterase activity
Xenopus tropicalis, Gene Ontology annotations

Catalysis of the reaction: sn-glycero-3-phosphocholine + H2O = choline phosphate + glycerol + H+.

Identifier: GO:0047390
Parent terms: is a phosphoric diester hydrolase activity
Aspect: molecular function
Evidence codes: IEA electronic annotation

Genes annotated directly (1):
- enpp6 (ectonucleotide pyrophosphatase/phosphodiesterase 6): enables, IEA
